Organism: Mus musculus
Source: miEAA, GO Annotations indirect mature

microRNAs (38):
mmu-miR-467g, mmu-miR-146a-5p, mmu-miR-1894-5p, mmu-miR-3473c, mmu-miR-466d-3p, mmu-miR-15a-5p, mmu-miR-297b-3p, mmu-miR-24-3p, mmu-miR-466a-3p, mmu-miR-3086-3p, mmu-miR-362-5p, mmu-miR-541-5p, mmu-miR-26a-5p, mmu-miR-3090-3p, mmu-miR-669m-3p, mmu-miR-19b-3p, mmu-miR-297a-5p, mmu-miR-181d-5p, mmu-miR-664-3p, mmu-miR-149-5p, mmu-miR-384-3p, mmu-miR-712-5p, mmu-let-7b-5p, mmu-miR-425-5p, mmu-miR-9-5p,
mmu-miR-466n-3p, mmu-miR-7b-5p, mmu-miR-181c-5p, mmu-miR-509-5p, mmu-miR-466e-3p, mmu-miR-34b-5p, mmu-miR-669f-3p, mmu-miR-741-3p, mmu-miR-181b-5p, mmu-miR-30e-5p, mmu-miR-301b-3p, mmu-miR-181a-5p, mmu-miR-146b-5p

microRNA set: regulation of muscle contraction (GO:0006937)
